Organism: Homo sapiens
Source: Enrichr library Elsevier Pathway Collection
Set type: genes taking part in a curated pathway
Resource: http://www.transgene.ru/disease-pathways/

Genes (48):
- AKT2 (AKT serine/threonine kinase 2)
- GAB1 (GRB2 associated binding protein 1)
- MAPK14 (mitogen-activated protein kinase 14)
- VAV1 (vav guanine nucleotide exchange factor 1)
- ERBB3 (erb-b2 receptor tyrosine kinase 3)
- PTK2B (protein tyrosine kinase 2 beta)
- GATA2 (GATA binding protein 2)
- NRG2 (neuregulin 2)
- CDC42 (cell division cycle 42)
- MAP2K3 (mitogen-activated protein kinase kinase 3)
- SENP3 (SUMO specific peptidase 3)
- MAPK12 (mitogen-activated protein kinase 12)
- PAK1 (p21 (RAC1) activated kinase 1)
- EREG (epiregulin)
- HBEGF (heparin binding EGF like growth factor)
- MAPK7 (mitogen-activated protein kinase 7)
- RAC1 (Rac family small GTPase 1)
- EGFR (epidermal growth factor receptor)
- MAP2K6 (mitogen-activated protein kinase kinase 6)
- BTC (betacellulin)
- PDPK1 (3-phosphoinositide dependent protein kinase 1)
- PAK2 (p21 (RAC1) activated kinase 2)
- MEF2C (myocyte enhancer factor 2C)
- CAMKK2 (calcium/calmodulin dependent protein kinase kinase 2)
- AREG (amphiregulin)
- NFATC1 (nuclear factor of activated T cells 1)
- TGFA (transforming growth factor alpha)
- VAV2 (vav guanine nucleotide exchange factor 2)
- MEF2A (myocyte enhancer factor 2A)
- ITPR1 (inositol 1,4,5-trisphosphate receptor type 1)
- NFATC2 (nuclear factor of activated T cells 2)
- MAP3K3 (mitogen-activated protein kinase kinase kinase 3)
- NRG1 (neuregulin 1)
- SRC (SRC proto-oncogene, non-receptor tyrosine kinase)
- MYOD1 (myogenic differentiation 1)
- MEF2D (myocyte enhancer factor 2D)
- EP300 (EP300 lysine acetyltransferase)
- MAP3K1 (mitogen-activated protein kinase kinase kinase 1)
- KAT2B (lysine acetyltransferase 2B)
- EGF (epidermal growth factor)
- CAMK1 (calcium/calmodulin dependent protein kinase I)
- GRB2 (growth factor receptor bound protein 2)
- CABIN1 (calcineurin binding protein 1)
- NRG3 (neuregulin 3)
- CAMK4 (calcium/calmodulin dependent protein kinase IV)
- CAMKK1 (calcium/calmodulin dependent protein kinase kinase 1)
- MYOG (myogenin)
- MAP2K5 (mitogen-activated protein kinase kinase 5)

Gene set: EGFR/ERBB3 -> MEF/MYOD/NFATC/MYOG Signaling
